SPI1
Homo sapiens, miEAA, miRTarBase mature

microRNAs (15):
hsa-miR-424-5p, hsa-miR-1247-3p, hsa-miR-296-3p, hsa-miR-155-5p, hsa-miR-339-5p, hsa-miR-6090, hsa-miR-569, hsa-miR-6749-3p, hsa-miR-7113-3p, hsa-miR-6845-3p, hsa-miR-34a-5p, hsa-miR-3657, hsa-miR-9-5p, hsa-miR-4669, hsa-miR-5587-3p
